Pit Cell Stomach Human
Homo sapiens, Enrichr library CellMarker 2024

Set type: marker genes of a cell type
Resource: http://bio-bigdata.hrbmu.edu.cn/CellMarker/

Genes (16):
- TMEM135 (transmembrane protein 135)
- GREM2 (gremlin 2, DAN family BMP antagonist)
- TFF1 (trefoil factor 1)
- FAHD2B (fumarylacetoacetate hydrolase domain containing 2B)
- RSPO2 (R-spondin 2)
- SALL4 (spalt like transcription factor 4)
- MUC5AC (mucin 5AC, oligomeric mucus/gel-forming)
- NTN1 (netrin 1)
- DPEP1 (dipeptidase 1)
- ZNF747 (zinc finger protein 747)
- GKN1 (gastrokine 1)
- RBL1 (RB transcriptional corepressor like 1)
- GKN2 (gastrokine 2)
- BLOC1S3 (biogenesis of lysosomal organelles complex 1 subunit 3)
- DCUN1D3 (defective in cullin neddylation 1 domain containing 3)
- GALNT7 (polypeptide N-acetylgalactosaminyltransferase 7)
